verapamil
Homo sapiens, DrugCentral

Targets (34):
- HRH2 (histamine receptor H2): pKi 5.594; gpcr
- SLC22A1 (solute carrier family 22 member 1): pIC50 5.17; transporter
- HTR2B (5-hydroxytryptamine receptor 2B): pKi 6.979; gpcr
- SLC22A2 (solute carrier family 22 member 2): pIC50 4.071; transporter
- CA1 (carbonic anhydrase 1): enzyme
- SCN1A (sodium voltage-gated channel alpha subunit 1): pIC50 5.48; ion channel
- SCN5A (sodium voltage-gated channel alpha subunit 5): ion channel
- KCNA7 (potassium voltage-gated channel subfamily A member 7): pKd 4.8; ion channel
- AOX1 (aldehyde oxidase 1): pIC50 5.456; enzyme
- KCNJ6 (potassium inwardly rectifying channel subfamily J member 6): ion channel
- HCN4 (hyperpolarization activated cyclic nucleotide gated potassium channel 4): pIC50 4.348; ion channel
- TPCN2 (two pore segment channel 2): blocker; pIC50 5; ion channel
- ABCC1 (ATP binding cassette subfamily C member 1 (ABCC1 blood group)): pKi 4.88; transporter
- HTR2C (5-hydroxytryptamine receptor 2C): pKi 6.81; gpcr
- CACNA1H (calcium voltage-gated channel subunit alpha1 H): blocker; pKi 4.485; ion channel
- DRD3 (dopamine receptor D3): pKi 7.201; gpcr
- SCN3A (sodium voltage-gated channel alpha subunit 3): pIC50 5.48; ion channel
- CACNA1C (calcium voltage-gated channel subunit alpha1 C): blocker; mechanism of action; pIC50 6; ion channel
- HTR1A (5-hydroxytryptamine receptor 1A): pKi 5.763; gpcr
- HTR2A (5-hydroxytryptamine receptor 2A): pKi 6.854; gpcr
- SCN2A (sodium voltage-gated channel alpha subunit 2): pIC50 5.48; ion channel
- ABCG2 (ATP binding cassette subfamily G member 2 (JR blood group)): pEC50 4.43; transporter
- KCNA3 (potassium voltage-gated channel subfamily A member 3): pIC50 5.1; ion channel
- SLC6A4 (solute carrier family 6 member 4): pKi 6.896; transporter
- CACNA1S (calcium voltage-gated channel subunit alpha1 S): blocker; mechanism of action; ion channel
- ADRA2A (adrenoceptor alpha 2A): pKi 6.664; gpcr
- ABCB1 (ATP binding cassette subfamily B member 1): pKi 6.52; transporter
- SLC29A4 (solute carrier family 29 member 4): inhibitor; pKi 4.73; transporter
- KCNC2 (potassium voltage-gated channel subfamily C member 2): pEC50 4.9; ion channel
- KCNA10 (potassium voltage-gated channel subfamily A member 10): blocker; pIC50 4.3; ion channel
- ADRA1D (adrenoceptor alpha 1D): pKi 6.072; gpcr
- KCNH2 (potassium voltage-gated channel subfamily H member 2): pIC50 8; ion channel
- CYP3A4 (cytochrome P450 family 3 subfamily A member 4): inhibitor; pKi 6.22; enzyme
- TPCN1 (two pore segment channel 1): blocker; pIC50 4.64; ion channel
